# CDP-diacylglycerol biosynthetic process

Organism: Candida albicans SC5314
Source: Gene Ontology annotations
Aspect: biological process
Evidence codes: IBA biological aspect of ancestor; IEA electronic annotation

The chemical reactions and pathways resulting in the formation of CDP-diacylglycerol, CDP-1,2-diacylglycerol, a substance composed of diacylglycerol in glycosidic linkage with cytidine diphosphate.

Genes annotated directly (2):
- CDS1 (phosphatidate cytidylyltransferase): involved in, IBA
- PTH1 (putative phosphatidate cytidylyltransferase): acts upstream of or within, IEA | involved in, IBA

Identifier: GO:0016024
Synonyms: CDP-diacylglycerol anabolism; CDP-diacylglycerol biosynthesis; CDP-diacylglycerol formation; CDP-diacylglycerol synthesis
Parent terms: is a CDP-diacylglycerol metabolic process; is a glycerophospholipid biosynthetic process
